laminin-1 binding
Mus musculus, Gene Ontology annotations

Binding to laminin-1, a glycoprotein trimer with the subunit composition alpha1, beta1, gamma1.

Identifier: GO:0043237
Synonyms: laminin-111 binding
Parent terms: is a laminin binding
Aspect: molecular function
Evidence codes: IDA direct assay; IEA electronic annotation; IMP mutant phenotype; ISO sequence orthology; ISS sequence or structural similarity

Genes annotated directly (6):
- Dag1 (dystroglycan 1): enables, IMP PMID:9454835; ISO; IEA
- Nid1 (nidogen 1): enables, IDA PMID:17517882
- Pxdn (peroxidasin): enables, ISS; IEA; ISO
- Shh (sonic hedgehog signaling molecule): enables, IDA PMID:15056720
- Slit2 (slit guidance ligand 2): enables, IEA; ISO
- Thbs4 (thrombospondin 4): enables, ISO
